Organism: Homo sapiens
Source: TFLink, small- and large-scale evidence

Targets (2673):
AAAS, AADAT, AARS2, AASDH, ABAT, ABCA12, ABCA7, ABCB10, ABCB8, ABCC5, ABCD3, ABCF2, ABHD11, ABHD13, ABHD14B, ABHD17B, ABHD17C, ABHD8, ABI1, ABLIM1, ABLIM2, ABR, ABRAXAS2, ABT1, ABTB1,
ACACA, ACAP3, ACBD4, ACHE, ACO2, ACOT11, ACOT2, ACOT8, ACOX2, ACOX3, ACP1, ACP2, ACSL6, ACTA2, ACTG1, ACTL6A, ACTR10, ACTR1A, ACTR3, ACTR6, ACVR1B, ACY1, ACYP2, ADAM15, ADAMTS18,
ADAMTS3, ADAT1, ADCK1, ADCK5, ADD1, ADGRL2, ADGRV1, ADIPOR2, ADISSP, ADNP, ADPGK, ADRM1, AFMID, AGAP3, AGBL5, AGFG1, AGFG2, AGO2, AGPAT5, AHCYL1, AHCYL2, AHI1, AHSA2P, AIFM1, AIRIM,
AJUBA, AK2, AK5, AK9, AKAP1, AKAP11, AKAP13, AKAP3, AKAP6, AKIRIN2, AKR1E2, AKT2, AKTIP, ALCAM, ALDH9A1, ALDOA, ALDOC, ALG10, ALG10B, ALG14, ALG5, ALK, ALKBH3, ALKBH6, ALKBH7,
ALPK2, AMN1, AMPD3, AMT, AMZ1, ANAPC15, ANKFN1, ANKIB1, ANKMY1, ANKRD11, ANKRD13A, ANKRD17, ANKRD24, ANKRD37, ANKRD40, ANKRD44, ANKRD54, ANKS1B, ANKZF1, ANO8, AOPEP, AP1G1, AP2A1, AP2B1, AP3D1,
AP4B1, AP4M1, APBB2, APC, APH1A, APLF, APOL2, APPBP2, APPL1, AQP10, AQR, ARAP3, AREL1, ARF5, ARFGEF2, ARFIP2, ARHGAP1, ARHGAP17, ARHGAP24, ARHGAP26, ARHGEF1, ARHGEF12, ARID1A, ARID1B, ARID2,
ARID4A, ARL14EP, ARL16, ARL4A, ARL4D, ARL6IP1, ARL6IP6, ARMC1, ARMC5, ARMC9, ARMCX2, ARMH4, ARNT, ARTN, ARV1, ASAH2B, ASB13, ASB6, ASH1L, ASMTL, ASNS, ASPG, ASPHD1, ASTE1, ASXL2,
ASXL3, ATAD2, ATAD3A, ATF1, ATF2, ATF6, ATF7IP, ATG101, ATG4C, ATG5, ATG9A, ATL3, ATOSA, ATP10D, ATP11B, ATP13A2, ATP1A3, ATP1B3, ATP5F1B, ATP5F1D, ATP5IF1, ATP5MC2, ATP5PB, ATP5PF, ATP5PO,
ATP6AP1L, ATP6AP2, ATP6V0A2, ATP6V0B, ATP6V0D1, ATP6V0E2, ATP6V1A, ATP6V1B1, ATP6V1B2, ATP6V1E1, ATP8A1, ATPAF2, ATR, ATRAID, ATXN10, ATXN2L, AURKAIP1, AVIL, B2M, B3GALNT2, B3GALT5, B3GNT2, B3GNT5, B4GALT4, B4GALT6,
B4GAT1, B9D2, BABAM2, BACE1, BACH2, BAG3, BANF1, BANP, BAX, BAZ1B, BAZ2B, BBS12, BBX, BCAP29, BCAR1, BCAS3, BCKDHA, BCKDHB, BCL2L13, BCL7B, BCLAF1, BCO2, BCOR, BDH2, BET1,
BICC1, BIRC3, BIVM, BLOC1S6, BLTP3A, BMF, BMP2K, BMP7, BMPR1B, BMS1, BNIP1, BOD1L1, BORCS7, BORCS7-ASMT, BPNT1, BRD2, BRD4, BRF1, BRF2, BRI3, BRIX1, BRMS1, BRMS1L, BRPF1, BRPF3,
BRWD1, BSDC1, BTBD10, BTBD8, BTG1, BTK, BUB1, C11orf71, C11orf96, C12orf43, C12orf60, C12orf76, C14orf93, C17orf75, C18orf32, C19orf25, C19orf44, C1D, C1GALT1, C1orf122, C1orf35, C1orf52, C1QBP, C1QTNF1, C22orf23,
C22orf46P, C2orf81, C3orf52, C3orf86P, C4orf33, C5orf15, C5orf22, C6orf118, C6orf89, C9orf72, C9orf85, CAB39, CACNA1D, CACNA2D1, CACNB3, CACTIN, CACUL1, CACYBP, CALB1, CALCOCO1, CALM1, CALM2, CALM3, CALR3, CAMKK2,
CAPN10, CAPN14, CAPRIN2, CAPS2, CARD8, CARS1, CASKIN2, CATSPERD, CBFA2T2, CBX1, CBX3, CC2D2B, CCDC106, CCDC107, CCDC117, CCDC12, CCDC126, CCDC13, CCDC137, CCDC142, CCDC146, CCDC15, CCDC159, CCDC174, CCDC191,
CCDC25, CCDC51, CCDC57, CCDC59, CCDC62, CCDC7, CCDC71, CCDC88A, CCDC88C, CCDC97, CCKAR, CCM2, CCNB1, CCND1, CCND3, CCNG2, CCNI, CCNK, CCNT1, CCP110, CCT2, CCT8, CDC20, CDC25A, CDC25B,
CDC42BPA, CDC42EP3, CDC42SE1, CDC50A, CDC5L, CDC6, CDCA2, CDCA5, CDH1, CDH7, CDIPT, CDK11A, CDK12, CDK13, CDK18, CDK20, CDK5RAP1, CDK7, CDKL1, CDKN2AIP, CDV3, CEBPG, CEBPZ, CELF1, CELF6,
CELSR2, CEMIP, CENPA, CENPT, CEP128, CEP135, CEP250, CEP89, CEP95, CERCAM, CERS3, CES2, CETN2, CETN3, CFAP20, CFAP53, CFAP69, CGRRF1, CHCHD1, CHCHD2, CHCHD3, CHD3, CHD8, CHFR, CHIT1,
CHLSN, CHM, CHMP4B, CHMP7, CHN1, CHRM3, CHRNA2, CHST12, CHUK, CIAO2B, CIC, CIDEB, CIMIP6, CISD2, CIT, CIZ1, CKS1B, CLASP1, CLASP2, CLCN6, CLDN12, CLDN23, CLK2, CLNS1A, CLP1,
CLPB, CLTA, CLTCL1, CMBL, CMC4, CMKLR2, CMSS1, CMTM3, CMTR1, CNBD2, CNEP1R1, CNIH1, CNIH4, CNNM4, CNOT11, CNOT2, CNTD1, CNTN2, CNTN4, CNTNAP2, CNTNAP4, CNTRL, COA3, COA4, COA5,
COASY, COG1, COG3, COIL, COL9A1, COLQ, COMMD1, COPA, COPS4, COPS7B, COPS8, COQ10B, COQ6, COQ8A, COX16, COX4I1, COX6A1, COX6B1, COX6B2, COX7A2, COX7A2L, COX7C, COX8A, CPAP, CPLX2,
CPNE1, CPNE4, CPT1C, CRBN, CREB5, CREBZF, CREG1, CREM, CRIP1, CROCC, CRTC1, CRYL1, CRYZL1, CS, CSMD2, CSNK1G1, CSNK1G2, CSNK1G3, CSRNP2, CSTF2T, CTDNEP1, CTNNB1, CTSF, CTSS, CTU1,
CTXN2, CUEDC1, CUEDC2, CUL2, CUL9, CWC25, CWC27, CXXC1, CYB561, CYB561A3, CYB5R2, CYB5R4, CYBC1, CYFIP1, CYP1B1, DAB1, DACH1, DAD1, DAP3, DBH, DCAF11, DCAF15, DCAF8, DCAKD, DCLK3,
DCLRE1B, DCP1B, DCP2, DCTN3, DCTN5, DCUN1D5, DDA1, DDAH2, DDC, DDHD2, DDI2, DDX19A, DDX39B, DDX41, DDX47, DDX5, DDX50, DDX59, DECR1, DEDD, DEMA1, DENND1A, DENND2B, DENND4A, DEPDC7,
DESI2, DGAT1, DGAT2, DGCR8, DGKD, DGUOK, DHPS, DHRS13, DHX40, DHX9, DIABLO, DIAPH1, DIAPH3, DISP1, DKK2, DKK3, DLG1, DLG4, DLX6, DMAC2, DMTF1, DNAAF10, DNAAF3, DNAAF5, DNAH8,
DNAH9, DNAI1, DNAJB1, DNAJB11, DNAJB12, DNAJB4, DNAJB5, DNAJC1, DNAJC12, DNAJC2, DNAJC25, DNAJC25-GNG10, DNAJC27, DNAJC28, DNAJC6, DNAL1, DNM1, DNM1L, DNM2, DNMT1, DOHH, DOK4, DOK6, DOK7, DONSON,
DPAGT1, DPH3, DPH6, DPP6, DPP9, DPY19L1, DPYD, DR1, DRC3, DRC9, DRG2, DROSHA, DST, DTD1, DTNA, DTNB, DTWD1, DUS3L, DUSP11, DUSP13B, DUSP16, DUSP18, DUSP23, DUSP26, DUSP5,
DUSP6, DYNC2I1, DYNC2LI1, DYRK1B, DYRK4, DZIP1, E2F7, EBAG9, EEA1, EEF1A1, EEF2, EEIG2, EEPD1, EFCAB10, EFCAB6, EFCAB7, EFEMP2, EFNA3, EFR3B, EFS, EGLN1, EGLN3, EHBP1, EHD3, EIF1AD,
EIF1AX, EIF2A, EIF2B1, EIF2B4, EIF2B5, EIF2D, EIF3F, EIF3H, EIF4A3, EIF4EBP2, EIF5A, EIF5A2, EIPR1, ELAPOR2, ELAVL2, ELAVL4, ELOVL1, ELOVL5, ELOVL6, ELP3, ELP5, ELP6, EMC10, EMC4, EMC8,
EML2, EMSY, ENAH, ENDOG, ENKD1, ENOX2, ENPP3, ENSA, ENTR1, ENY2, EOLA1, EOLA2, EPAS1, EPHA3, EPHB4, EPRS1, EPS8L1, ERCC3, ERCC4, ERCC6L, ERF, ERLIN2, ESCO1, ESCO2, ESF1,
ESRRG, ESS2, ESYT1, ETFB, ETV5, EVI5L, EWSR1, EXD2, EXO1, EXO5, EXOC4, EXOSC3, EXOSC5, EXOSC6, EXOSC8, EXTL3, EYA3, EYS, FAAP20, FAAP24, FAF2, FAM111B, FAM114A2, FAM117A, FAM120A,
FAM120A2P, FAM120AOS, FAM131A, FAM13C, FAM149A, FAM163A, FAM163B, FAM185A, FAM204A, FAM216A, FAM219A, FAM219B, FAM220A, FAM227B, FAM76A, FAM9B, FAN1, FANCA, FANCB, FASTKD1, FASTKD5, FAXC, FAXDC2, FBXL12, FBXL13,
FBXL17, FBXL2, FBXL7, FBXL9P, FBXO22, FBXO24, FBXO28, FBXO31, FBXO34, FBXO36, FBXO38, FBXO4, FBXO42, FBXO46, FBXO48, FBXO7, FBXW7, FBXW8, FCF1, FDXR, FEM1A, FERRY3, FGD4, FGGY, FH,
FHL1, FIG4, FKBP14, FLAD1, FLRT3, FMN1, FMN2, FMO4, FMO5, FNDC3A, FNDC5, FNIP2, FNTB, FOXD1, FOXJ3, FOXN2, FOXO6, FOXRED2, FPGS, FREM1, FRG1, FRMD4A, FSTL5, FTO, FUBP1,
FUT8, FUZ, FYN, FZD3, G3BP1, GAA, GABPA, GABPB2, GABRB3, GALK2, GALM, GALNT11, GALNT7, GALNTL6, GAN, GARIN5A, GARNL3, GARRE1, GATAD1, GATB, GBA1, GBF1, GCDH, GDF5, GDF9,
GEMIN5, GFER, GFI1B, GFM1, GFPT2, GFRA2, GFRA3, GGA1, GGA2, GGCX, GID4, GIPC1, GIPC2, GLA, GLB1, GLE1, GLI1, GLIPR1L1, GLOD4, GLS2, GLYATL1, GMCL1, GMEB1, GNAI2, GNB2,
GNB5, GNE, GNG2, GNL1, GNL2, GNL3, GNPNAT1, GOLIM4, GOLPH3L, GON7, GORAB, GORASP2, GOSR1, GOT2, GPALPP1, GPAM, GPATCH3, GPATCH8, GPC5, GPCPD1, GPKOW, GPN3, GPR161, GPR39, GPT2,
GPX1, GRAMD4, GRINA, GRIPAP1, GRK5, GRN, GRPEL1, GSAP, GSDME, GSPT1, GSTCD, GSTM2, GSTP1, GTF2B, GTF2F2, GTF2H3, GTF2H4, GTF2IRD1, GTF3C3, GTPBP1, GTPBP2, GTPBP3, GTPBP8, GUCY1B1, GVQW3,
GXYLT2, GYS1, H1-5, H2AC12, H2AX, H2AZ1, H2BC12, H2BC18, H2BC9, H3-3A, H3C1, H4C1, H6PD, HACD2, HACE1, HACL2, HAUS5, HAX1, HDAC9, HDDC2, HDGF, HDGFL2, HDX, HEATR1, HECA,
HECTD2, HECTD4, HELB, HELQ, HERC5, HERPUD2, HESX1, HEXD, HEXIM1, HEXIM2, HGS, HIBCH, HIKESHI, HINT1, HIP1, HIPK1, HK1, HK3, HM13, HMCN2, HMG20A, HMGB1, HMGN1, HMOX2, HNRNPA1,
HNRNPA2B1, HNRNPC, HNRNPD, HNRNPH1, HNRNPH2, HNRNPH3, HNRNPLL, HNRNPUL1, HOMER1, HOMER2, HOXD9, HS2ST1, HSD11B1L, HSD17B10, HSD17B11, HSD17B14, HSD17B7, HSP90AA1, HSPB1, HSPB6, HSPBP1, HSPD1, HSPE1, HSPE1-MOB4, HTD2,
HUS1, HYOU1, IARS1, IBTK, ICA1, ID2, ID4, IDH1, IDH2, IER5, IER5L, IFI6, IFRD1, IFRD2, IFT20, IFT27, IFT46, IFT54, IFT70A, IFTAP, IGF2BP3, IGF2R, IGFBP3, IGHMBP2, IK,
IL11RA, IL12A, IL1R1, ILF3, ILK, IMMP2L, IMPDH1, INO80, INO80B, INO80B-WBP1, INPP5B, INPP5F, INSIG2, INTS12, INTS13, INTS2, INTS5, INTS8, IPO13, ISG20L2, ISY1, ITGA5, ITGB1, ITGB3BP, ITIH4,
ITPR1, ITSN1, IVD, JADE1, JMJD1C, JPT1, JSRP1, JUP, KANSL3, KAT5, KAT6B, KATNAL2, KBTBD4, KBTBD6, KCNB1, KCNF1, KCNG4, KCNH2, KCNK7, KCNQ1, KCNT2, KCTD10, KCTD14, KCTD2, KCTD3,
KCTD9, KDM1A, KDM3A, KDM4B, KDM5C, KDSR, KHDC4, KHSRP, KIAA0319, KIAA0513, KIAA0930, KIAA1191, KIAA1755, KIF11, KIF13B, KIF1B, KIF21A, KIF23, KIF27, KIF2A, KIF2C, KIFAP3, KIFC1, KLC2, KLF13,
KLHDC10, KLHDC3, KLHDC8B, KLHL12, KLHL27, KLHL7, KNL1, KNTC1, KPNA3, KRABD2, KRABD3, KRAS, KRCC1, KRIT1, KRR1, KSR1, KXD1, L3MBTL4, LAMA4, LAMP1, LAMTOR2, LAMTOR4, LAMTOR5, LARP1B, LARS1,
LAS1L, LBH, LDHB, LEKR1, LEMD2, LETM2, LETMD1, LGALS1, LGALS3BP, LGI1, LIG4, LIMA1, LIMCH1, LIMS1, LIN37, LIN54, LITAF, LIX1, LMBRD2, LMF1, LMNTD1, LMO1, LMO3, LOC100505841, LOC441493,
LONP1, LONP2, LRCH4, LRP10, LRP2BP, LRP6, LRRC17, LRRC28, LRRC3B, LRRC40, LRRC74B, LRRIQ1, LRRTM4, LSG1, LSM14A, LSM5, LSM8, LTB4R2, LTBP1, LTBP2, LTBP3, LTN1, LUC7L3, LUM, LYPD6,
LYPD6B, LZTFL1, LZTR1, MAD1L1, MAD2L1BP, MADD, MAFIP, MAFK, MAGED1, MAGI1, MAGOH, MAIP1, MAJIN, MAK16, MALSU1, MAMDC2, MAML1, MAML3, MAN1A2, MAN2B2, MANF, MAP2, MAP2K2, MAP2K7, MAP3K11,
MAP3K14, MAP3K3, MAP3K7, MAP4K2, MAP7D1, MAPK11, MAPK8, MAPK8IP3, MAPKAPK3, MAPKAPK5, MAPKBP1, MAPRE3, MARCHF11, MARCHF3, MARCHF8, MARK3, MARS1, MASP2, MAST1, MAST4, MAT2B, MATN2, MATR3, MAZ, MB,
MBD1, MBD3, MBD6, MBLAC1, MBNL1, MBTD1, MC1R, MC3R, MC4R, MCC, MCFD2, MCM5, MCM6, MCM7, MCM9, MCMBP, MCOLN1, MDC1, MDP1, MEA1, MEAF6, MECP2, MED12L, MED13, MED13L,
MED16, MED18, MED22, MED23, MED25, MEIS1, MEMO1, MESP2, METTL13, METTL15, METTL21A, METTL25, METTL2A, METTL2B, METTL5, MFAP2, MFAP3, MFN1, MFSD11, MFSD6, MGRN1, MIA3, MICOS13, MICU3, MIEF1,
MIF4GD, MIIP, MINDY1, MIP, MIPEP, MIR9-1HG, MITD1, MKRN1, MLLT1, MMADHC, MNT, MOCS2, MOK, MON1A, MOSPD2, MPI, MPLKIP, MPND, MPV17, MPV17L2, MRI1, MRM2, MRM3, MRO, MRPL11,
MRPL12, MRPL17, MRPL21, MRPL22, MRPL3, MRPL30, MRPL32, MRPL35, MRPL39, MRPL44, MRPL47, MRPL48, MRPS15, MRPS18C, MRPS23, MRPS25, MRPS30, MRPS31, MRPS33, MRTFB, MSH6, MSI1, MSI2, MSRB2, MSTO1,
MTA2, MTCP1, MTDH, MTFR2, MTG2, MTHFD2L, MTHFR, MTLN, MTOR, MTTP, MVB12A, MVD, MXD4, MXI1, MYOM1, MYRIP, MYT1, MYT1L, MZT2A, N4BP1, N4BP2L2, NAA16, NAA20, NAA50, NAE1,
NAPA, NAPEPLD, NAPG, NARF, NARS1, NARS2, NBEA, NBEAL1, NBEAL2, NCAM1, NCAPG2, NCBP3, NCKAP1, NCOA2, NCOA6, NCOA7, NCOR2, NCSTN, NDC1, NDFIP2, NDST3, NDUFA2, NDUFA3, NDUFA5, NDUFA9,
NDUFAF1, NDUFAF5, NDUFAF7, NDUFB4, NDUFB5, NDUFB7, NDUFC2, NDUFC2-KCTD14, NDUFS2, NDUFS3, NECTIN2, NEK11, NEK4, NEK7, NEK9, NELFA, NELFCD, NELL2, NET1, NEU1, NFATC2IP, NFE2L1, NFE2L3, NFKBIA, NFYC,
NGDN, NHP2, NKRF, NLGN4X, NLK, NME9, NMRAL1, NOA1, NOB1, NOD2, NOL10, NOL4, NOL6, NOP58, NOSIP, NPL, NPLOC4, NPY1R, NPY2R, NR1H2, NR1H3, NR2C1, NR2F1, NR3C1, NRCAM,
NRDE2, NRSN2, NRXN1, NSD2, NSDHL, NSG2, NSL1, NSMCE1, NSMCE2, NSUN7, NT5DC2, NTNG2, NTRK1, NUBP2, NUBPL, NUCB1, NUCKS1, NUDCD1, NUDT1, NUFIP1, NUFIP2, NUP107, NUP133, NUP160, NUP42,
NUP85, NUP93, NUSAP1, NYAP1, OAT, OAZ1, OCEL1, OIP5, OLA1, OMA1, OPA3, OSBP, OSBPL2, OSCAR, OSGIN2, OST4, OTOR, OTUB2, OTUD4, OTUD6B, OTULINL, OXLD1, OXNAD1, OXR1, P2RX6,
P2RX7, P2RY6, P3H3, P4HB, PAAF1, PAFAH2, PAK4, PALB2, PALLD, PANK1, PANK2, PARD3, PARK7, PARN, PARP1, PARP10, PARP2, PARS2, PBRM1, PBX3, PCARE, PCBP2, PCDH15, PCDHAC2, PCGF1,
PCIF1, PCLAF, PCLO, PCMTD1, PCNX3, PCOLCE, PDCD2L, PDCD6, PDCD6IP, PDCD7, PDCL3, PDE11A, PDE2A, PDE4C, PDE4D, PDE6B, PDE9A, PDHB, PDIA5, PDIA6, PDRG1, PDSS2, PDXDC1, PDXK, PEAK1,
PEAR1, PEBP4, PELI1, PEMT, PER1, PES1, PEX12, PEX6, PEX7, PFDN1, PFKFB2, PFKM, PGAM1, PGM2L1, PGP, PHAF1, PHF1, PHF12, PHF13, PHF19, PHF20, PHF23, PHF5A, PHKG2, PHLDB1,
PHLPP1, PHOSPHO1, PHOX2B, PHPT1, PHYHIPL, PIAS3, PIAS4, PIEZO1, PIGB, PIGBOS1, PIGG, PIGK, PIGL, PIGS, PIGV, PIGX, PIH1D1, PIK3AP1, PIK3R1, PIK3R2, PIKFYVE, PIM2, PIN4, PINX1, PIP4K2B,
PIP4P1, PIP4P2, PIP5K1A, PIPOX, PISD, PITHD1, PJVK, PKM, PKN3, PKP3, PLA2G4C, PLAC8, PLCB1, PLCD3, PLCG2, PLCH1, PLEC, PLEKHA6, PLEKHA8, PLGRKT, PLK3, PLPBP, PLPP3, PLPP7, PLXND1,
PM20D1, PMEL, PML, PMPCA, PMVK, PNMA8C, PNO1, PNP, PNPLA6, PNPO, PNPT1, POC5, POGLUT2, POLD2, POLDIP3, POLG2, POLR1A, POLR2B, POLR2C, POLR2E, POLR2F, POM121, POP1, POP4, POP5,
POPDC2, POT1, PPFIBP1, PPIE, PPM1G, PPM1N, PPP1CA, PPP1R12B, PPP1R15A, PPP1R2, PPP1R37, PPP1R42, PPP2CA, PPP2R1A, PPP2R3B, PPP2R5E, PPP3CB, PPP5D1P, PPP6R1, PPP6R2, PPP6R3, PPRC1, PPT1, PRAF2, PRAME,
PRCC, PRDM10, PRDM2, PRELID3A, PRKAB1, PRKAG2, PRKAR1B, PRKAR2B, PRKCE, PRKCH, PRKCI, PRKRA, PRKRIP1, PROKR1, PROSER3, PRPF19, PRPF31, PRPF40A, PRPF6, PRPSAP1, PRPSAP2, PRR3, PRRC1, PRRC2C, PRRG2,
PRUNE1, PSIP1, PSMA2, PSMA3, PSMA5, PSMB4, PSMC2, PSMC4, PSMD14, PSMD6, PSMD8, PSMD9, PSMG3, PSPH, PTBP1, PTCD3, PTCH1, PTDSS2, PTK2, PTK2B, PTPN11, PTPN12, PTPN23, PTPN4, PTPRH,
PTRH1, PUM1, PUM3, PURB, PUS1, PUS7L, PVALEF, PXYLP1, PYCR2, PYGO1, PYROXD2, QRSL1, QSOX1, QTRT2, R3HDM2, RAB11A, RAB11B, RAB13, RAB14, RAB1A, RAB27A, RAB29, RAB2B, RAB30, RAB31,
RAB37, RAB39A, RAB3C, RAB3D, RAB4B, RAB5B, RAB5IF, RAB7A, RABAC1, RABEPK, RABIF, RAC1, RACGAP1, RAD1, RAD21, RAD23B, RAD51AP1, RAD51B, RAD52, RAD54L, RAD9A, RADIL, RAF1, RAG1, RALGAPA1,
RALGAPA2, RALGAPB, RALGPS1, RALY, RAMAC, RANBP1, RANBP2, RANBP3, RAPGEF2, RAPGEF4, RAPGEF6, RARS1, RASL10B, RASSF4, RBBP4, RBKS, RBM12, RBM17, RBM19, RBM22, RBM25, RBM26, RBM27, RBM33, RBM34,
RBM48, RBM5, RBM7, RBMX2, RBP3, RBPJ, RC3H2, RCC1L, RCL1, RCOR1, RDH10, RDH14, RDH5, REPIN1, RERE, REV3L, REXO2, REXO4, RFC1, RFC4, RFESD, RFPL2, RFWD3, RGS11, RHBDD3,
RHEX, RHOA, RHOB, RHOF, RIDA, RIF1, RINT1, RIOK2, RIPK1, RLF, RNASE11, RNASEH2B, RND1, RND3, RNF139, RNF144A, RNF150, RNF157, RNF181, RNF216, RNF32, RNF43, RO60, ROBO1, ROBO3,
ROR1, RP1L1, RPA2, RPA3, RPAP1, RPF2, RPGRIP1L, RPL11, RPL18, RPL24, RPL27, RPL27A, RPL29, RPL31, RPL35, RPL35A, RPL36, RPL36A, RPL36A-HNRNPH2, RPL5, RPL6, RPL7, RPL7A, RPLP0, RPP14,
RPRD1A, RPS11, RPS13, RPS15, RPS16, RPS19, RPS23, RPS26, RPS27, RPS27L, RPS6, RPS6KB1, RPS6KB2, RPS7, RRAGA, RRBP1, RRP12, RSAD1, RSPH14, RSPH4A, RSRC1, RSRC2, RSRP1, RSU1, RTBDN,
RTL5, RTN2, RTN4, RTN4IP1, RTN4RL1, RUFY3, RUMY1, RUNDC3A, RUNX1T1, RUSC2, RUVBL1, RWDD1, RXRA, S100A11, S100A2, S100PBP, SAC3D1, SACM1L, SAMD4A, SAR1B, SART1, SASS6, SAV1, SAXO1, SBNO1,
SCAI, SCAMP2, SCAMP3, SCAPER, SCCPDH, SCD5, SCG3, SCG5, SCN9A, SCP2, SCRN1, SCYL2, SCYL3, SDAD1, SDHAF1, SDHB, SDK2, SDR39U1, SEC14L1, SEC22B, SEC23IP, SEC61A1, SEC62, SEH1L, SEL1L,
SELENOF, SEMA3A, SEMA3B, SEMA3D, SEMA3F, SEMA4A, SEMA4B, SEMA5B, SEMA6A, SEPTIN7, SERAC1, SERGEF, SERINC5, SERPINB6, SETD3, SETD5, SETDB1, SEZ6L, SEZ6L2, SF1, SF3A3, SF3B5, SFSWAP, SFT2D3, SGF29,
SGTA, SH2D2A, SH2D4B, SH2D5, SH2D6, SH3BGRL2, SH3D19, SH3PXD2B, SH3TC1, SH3YL1, SHC1, SHPRH, SIK2, SIK3, SIKE1, SIL1, SIRAL2, SIRT4, SIRT6, SIVA1, SKA1, SKP1, SKP2, SLAIN1, SLC12A1,
SLC12A8, SLC16A6, SLC18A1, SLC19A2, SLC20A2, SLC22A11, SLC25A19, SLC25A22, SLC25A24, SLC25A25, SLC25A28, SLC25A34, SLC25A35, SLC25A36, SLC25A37, SLC25A53, SLC26A2, SLC26A6, SLC29A1, SLC2A4RG, SLC30A6, SLC33A1, SLC35B1, SLC36A1, SLC37A3,
SLC39A11, SLC39A14, SLC39A3, SLC3A2, SLC4A1AP, SLC5A6, SLC60A2, SLC66A3, SLC6A12, SLC7A7, SLC8A3, SLC9A1, SLC9A7, SLCO3A1, SLIT3, SLITRK3, SLITRK6, SMAD1, SMAD5, SMAD6, SMARCAD1, SMARCC1, SMARCD1, SMARCD2, SMARCD3,
SMARCE1, SMC6, SMCO4, SMG5, SMG6, SMG7, SMIM18, SMIM7, SMPD3, SMPD4, SMU1, SMURF2, SNAI1, SNAI2, SNAPC1, SNAPC5, SND1, SNRNP27, SNRNP35, SNRPB, SNRPC, SNRPE, SNRPG, SNTA1, SNTG1,
SNU13, SNX17, SNX18, SNX3, SOCS7, SOD1, SOD2, SORCS1, SOX6, SOX7, SOX9, SP1, SPAG8, SPART, SPAST, SPATA13, SPATA17, SPATA18, SPATA2, SPATA7, SPC24, SPC25, SPCS2, SPEF1, SPEF2,
SPEG, SPG7, SPHK2, SPIN1, SPIN2B, SPINK4, SPINK5, SPINK9, SPOP, SPPL2A, SPRED2, SPRED3, SPRYD3, SPRYD4, SPSB3, SPTBN4, SPTLC1, SPTLC2, SPTSSA, SRCAP, SREK1IP1, SRGAP2, SRGAP3, SRP9, SRPK2,
SRPRB, SRRM1, SRRT, SRSF1, SRSF11, SRSF2, SRSF3, SRSF4, SRSF7, SSBP3, SSR2, ST3GAL4, ST3GAL5, ST3GAL6, ST6GAL2, ST6GALNAC5, ST7, STAP2, STAT2, STAT3, STC2, STEAP1B, STEEP1, STK10, STK17A,
STK24, STK25, STK33, STMN2, STOML1, STON2, STOX2, STPG1, STPG2, STUM, STX16-NPEPL1, STX18, STX6, SUB1, SUGCT, SULF2, SULT2B1, SUMF2, SUN1, SUPT3H, SUPT5H, SUPT7L, SUSD4, SVEP1, SVIP,
SVOPL, SYCE2, SYCP2, SYF2, SYNGR1, SYPL1, SYT14, SYT17, TACC3, TACO1, TADA1, TAF1, TAF13, TAF1C, TAF3, TAF8, TAOK1, TAPBP, TARS2, TASOR2, TATDN3, TBC1D12, TBC1D19, TBC1D22A, TBCCD1,
TBCD, TBCE, TBCEL, TBK1, TBL1XR1, TBL3, TBX10, TBX3, TCEA1, TCEAL7, TCERG1L, TCF3, TCFL5, TCOF1, TCTA, TCTN3, TDRKH, TEAD4, TEC, TEDC1, TENM3, TENT5B, TET1, TET2, TEX9,
TFG, TFIP11, TFPT, TH, THAP1, THAP11, THAP12, THEM4, THOP1, THRAP3, THTPA, TIAL1, TICAM2, TIMM10B, TIMM22, TIMM23, TIMM29, TIMM44, TIMMDC1, TIPARP, TJP2, TJP3, TK1, TLCD3B, TLE1,
TLE4, TLK2, TLN2, TLX3, TM7SF3, TM9SF4, TMA16, TMA7, TMBIM6, TMED7, TMED8, TMEM100, TMEM101, TMEM102, TMEM106C, TMEM11, TMEM115, TMEM120B, TMEM130, TMEM138, TMEM150A, TMEM160, TMEM167A, TMEM167B, TMEM170A,
TMEM179B, TMEM18, TMEM184C, TMEM201, TMEM205, TMEM208, TMEM218, TMEM219, TMEM237, TMEM245, TMEM248, TMEM25, TMEM250, TMEM259, TMEM35B, TMEM37, TMEM38A, TMEM39A, TMEM42, TMEM63A, TMEM79, TMEM9, TMEM91, TMEM94, TMEM97,
TMEM9B, TMIE, TMPPE, TMT1A, TNFAIP1, TNFRSF19, TNKS2, TNNT1, TNNT2, TNPO1, TNPO2, TNRC6A, TNRC6C, TOM1L2, TOMM40L, TOP2B, TOP3B, TOPORS, TOR1A, TOR1B, TOR2A, TOR3A, TOX2, TOX4, TP53RK,
TPCN1, TPD52L2, TPGS1, TPM1, TPM3, TPRA1, TPST1, TRAF6, TRAFD1, TRAIP, TRAPPC12, TRAPPC14, TRAPPC3, TREX1, TRGV1, TRGV9, TRIB3, TRIL, TRIM2, TRIM24, TRIM3, TRIM33, TRIM35, TRIM41, TRIM45,
TRIM68, TRIO, TRIP12, TRIP4, TRIT1, TRMO, TRMT1, TRMT10A, TRMT10C, TRMT13, TRMT2A, TRMT44, TRPM7, TRPS1, TSC1, TSC22D1, TSEN54, TSLIG1, TSLIG3B, TSPAN10, TSPAN19, TSPAN5, TSSC4, TSTD1, TTC1,
TTC13, TTC14, TTC21B, TTC39C, TTC5, TTC7A, TTC9, TTF2, TTI2, TTLL11, TTLL5, TUBA1A, TUBB4B, TUBB8, TUBD1, TUSC1, TUT7, TXNL1, TYMS, TYSND1, TYW1, TYW5, TZMP1, U2AF2, U2SURP,
UBA1, UBA2, UBAP1, UBASH3B, UBB, UBC, UBE2C, UBE2D2, UBE2D3, UBE2D4, UBE2I, UBE2L6, UBE2O, UBE2T, UBE2Z, UBE3B, UBOX5, UBQLN1, UBQLN4, UBR2, UBR3, UBR5, UBR7, UBXN6, UCHL5,
UFC1, UGCG, UGGT1, UGP2, UIMC1, ULK2, UMAD1, UMPS, UNC50, UNC80, UNC93B1, UPF1, UPF3B, UPK2, UQCC5, UQCR10, UQCR11, UQCRC1, UQCRQ, USP21, USP27X, USP30, USP36, USP39, USP48,
USP49, UTP11, UTP18, UTP25, UTP3, UTP6, UTRN, VAC14, VAMP4, VAMP8, VARS2, VASP, VAV3, VCP, VCPKMT, VEZF1, VPS13C, VPS39, VPS50, VPS9D1, VRK3, VSTM2A, VTA1, WASF2, WASHC4,
WASHC5, WASL, WBP1, WBP11, WDFY3, WDPCP, WDR11, WDR13, WDR20, WDR35, WDR36, WDR37, WDR43, WDR45, WDR45B, WDR48, WDR5, WDR54, WDR6, WDR7, WDR73, WDR77, WDTC1, WFIKKN2, WHAMM,
WIPI2, WNT5B, WRAP73, WTAP, XBP1, XKR6, XPNPEP1, XPOT, XRCC4, XRCC5, XRN1, XRRA1, XXYLT1, XYLB, YARS1, YBX1, YIF1B, YIPF2, YJU2, YKT6, YLPM1, YOD1, YPEL5, YTHDC1, YWHAG,
YWHAH, YY1AP1, ZBED4, ZBED8L, ZBTB3, ZBTB35, ZBTB37, ZBTB38, ZBTB40, ZC3H10, ZC3H12C, ZC3H14, ZC3HC1, ZCCHC2, ZCCHC4, ZCCHC7, ZCCHC9, ZDHHC21, ZEB2, ZFAND3, ZFAND6, ZFHX2, ZFP1, ZFP30, ZFP82,
ZFPL1, ZFYVE1, ZFYVE26, ZFYVE27, ZKSCAN1, ZKSCAN2, ZKSCAN3, ZKSCAN4, ZKSCAN8, ZMAT1, ZMAT4, ZMAT5, ZMPSTE24, ZMYM4, ZMYND8, ZNF106, ZNF112, ZNF12, ZNF132, ZNF165, ZNF169, ZNF174, ZNF18, ZNF2, ZNF211,
ZNF213, ZNF217, ZNF221, ZNF223, ZNF225, ZNF226, ZNF235, ZNF250, ZNF254, ZNF260, ZNF266, ZNF273, ZNF274, ZNF281, ZNF282, ZNF285, ZNF286A, ZNF286B, ZNF318, ZNF324B, ZNF337, ZNF33A, ZNF358, ZNF365, ZNF391,
ZNF395, ZNF408, ZNF416, ZNF417, ZNF426, ZNF43, ZNF431, ZNF438, ZNF440, ZNF442, ZNF449, ZNF451, ZNF461, ZNF473, ZNF490, ZNF493, ZNF500, ZNF501, ZNF503, ZNF506, ZNF510, ZNF514, ZNF518A, ZNF525, ZNF529,
ZNF536, ZNF552, ZNF554, ZNF563, ZNF57, ZNF572, ZNF580, ZNF581, ZNF582, ZNF586, ZNF587, ZNF587B, ZNF593, ZNF599, ZNF609, ZNF614, ZNF620, ZNF625, ZNF625-ZNF20, ZNF626, ZNF628, ZNF629, ZNF646, ZNF668, ZNF669,
ZNF670, ZNF670-ZNF695, ZNF674, ZNF677, ZNF680, ZNF682, ZNF695, ZNF704, ZNF706, ZNF708, ZNF714, ZNF721, ZNF726, ZNF736, ZNF738, ZNF75D, ZNF772, ZNF781, ZNF787, ZNF800, ZNF808, ZNF81, ZNF827, ZNF846, ZNF850,
ZNF862, ZNF865, ZNF875, ZNF878, ZNF879, ZNF880, ZNF91, ZNF92, ZNG1C, ZNG1E, ZNHIT3, ZNHIT6, ZNRD2, ZNRF2, ZSCAN16, ZSCAN22, ZSCAN25, ZSCAN32, ZSCAN9, ZSWIM3, ZSWIM8, ZW10, ZZZ3

Transcription factor: PITX3 (paired like homeodomain 3)
